apoptotic cell clearance (GO:0043277)
Drosophila melanogaster, FlyEnrichr library GO Biological Process 2018

Set type: genes annotated to a Gene Ontology biological process

Genes (16):
bsk ced-6 drpr egr hep Itgbn Mekk1 Mtl NimC4 prtp RhoBTB RhoL RhoU scb Shark Src42A
